organellar small ribosomal subunit
Homo sapiens, Harmonizome dataset COMPARTMENTS Text-mining Protein Localization Evidence Scores

The smaller of the two subunits of an organellar ribosome. (Gene Ontology, GO_0000314)

Set type: cellular component
Association: protein-cellular component associations from automated text-mining of biomedical literature
Measurement: association by text-mining

Genes (12):
MRPS24 MTFMT MTIF3 MRPS22 DAP3 RPS21 RPS16 FAM20C PTCD3 YME1L1 CBS RPS17
